positive regulation of gene expression epigenetic
Homo sapiens, miEAA, miRPathDB GO Biological process mature

microRNAs (8):
- hsa-let-7b-5p
- hsa-miR-100-5p
- hsa-miR-138-5p
- hsa-miR-324-5p
- hsa-miR-331-3p
- hsa-miR-6789-5p
- hsa-miR-744-5p
- hsa-miR-92a-3p
